Organism: Homo sapiens
Source: KEA3, STRING library
Content: functional partners from STRING

Associated proteins (796):
PTEN, CEBPG, RAB11B, IGF1, RPL10L, NHERF2, DVL3, EYS, TAMALIN, CDC34, DERL3, PLCB1, MYSM1, MAT1A, RERG, YWHAQ, UBE2K, NME8, DUSP13B, UBE2I, RRAS, ARL11, ANKHD1, AXIN1, BMP3,
PLCL1, LEFTY1, RGS6, VPREB1, IL11RA, NCK2, PTPRN, RAB39B, PLCZ1, WHRN, TRAF7, SHC2, FASTKD4, GCM2, TAF7L, PRKAA1, APH1B, SLCO4A1, PTPN1, GDF5, BLNK, RAC1, MAPK1, GRIP2, CLIC5,
PTPN7, FRS2, PTPRC, ARF3, MYCBPAP, STAT5B, EEF1A2, ARL1, HSP90B1, TICAM2, PLCD1, LOX, PPFIA4, CLIC3, ARL8B, APC2, TGFB1, UAP1L1, PIM1, RAB39A, FKBP5, RHOBTB3, PKP3, PIK3CD, PDP2,
PRPF6, NFIC, RAD51C, NRIP3, RGS20, IGF2, PAG1, GRIP1, DLG5, PPP2CA, COPS6, VAV1, PDZK1, GRB7, UAP1, KIF11, CYTIP, RGS7, ENO1, FNDC11, DMGDH, CASKIN2, INHA, ATXN2, PPP1CA,
RASD1, DIRAS3, TRAP1, PAX3, PPM1B, ARL8A, HSP90AA1, RAB4B, UPK3B, PAK2, CDC42, DOK7, KIFC3, UBE2D3, PLCG1, NTF3, SMOC1, ANKRD17, GDF9, CHKB, PLCD3, ARL10, RABGEF1, STK40, ARL17B,
REM2, PPP3CB, SEC14L4, RAP2C, TGM7, ARL5B, MELK, PIK3CB, DERL2, FCRL5, ZNF789, TP53I3, JUP, TRIB2, PDPK1, MAP3K15, OS9, ABI1, ASCC3, PPP2CB, RAP2B, HACE1, EFNB1, PPEF1, YWHAB,
RGS4, UBE2D1, RGS17, BMP2, PTK6, GGA3, PRKCH, SYNJ2BP, PRKAR2B, ARL16, PTPN23, ALAS2, NEK9, TSSK1B, NRARP, OPRL1, USP32, DAAM2, PP2D1, PPP2R5E, PPP3CC, INPP5D, PTPN21, FKBP11, PHLPP2,
FKBP3, ITSN2, NUMBL, CSNK2B, MAPK3, DYNC1I2, CLIC4, ZGPAT, MAP2K5, SHC1, MIB1, FKBP15, RGS5, NHERF4, ARF4, HSPG2, KHDRBS1, PDZD11, FKBP9, PSCA, EFNB3, GAK, RGS11, PPM1F, DERA,
RHOQ, CRK, SIK2, PPM1K, OBSCN, MYOD1, PIGA, RPLP1, PRKAA2, CNTNAP4, PASK, INF2, AMH, RAB12, TBKBP1, ZNF618, MAPK12, FKBP7, PDZD7, FMN1, ARL5A, RERGL, PLCH2, TSSK2, STK11,
RTEL1, RASD2, VAV2, INS-IGF2, IRS1, INHBB, AFG2B, INHBA, SH2D1B, GDF2, ENO2, RHEB, CLIC1, PKM, DVL2, TANC1, RHOB, PTPN22, PLCD4, LONRF2, EEIG2, INHBC, TJP3, PIM2, UBE2T,
UBE2E2, RAP2A, INHBE, SHANK1, NEGR1, LRFN3, GRAP, PTPRD, MAN1A1, INPPL1, SH2D1A, TELO2, RGS18, UGP2, CPLX1, INPP5B, INPP5K, RHOF, ARHGEF16, VAV3, DCLK3, MAPK13, PPM1E, RHOV, RAB2B,
HSPBP1, CDK16, LNX1, RAB4A, SOCS5, SASH1, KIDINS220, FN1, XRCC3, PTPRZ1, FLRT2, PLCB2, BDNF, PAK5, TENM1, RHOH, NELFB, RASL10A, UBE2B, SNHG28, AK5, SFN, LRIT1, FRAT2, PLCG2,
MAPK7, RGS1, FOXM1, ARF1, SMARCE1, RAC2, STAT3, PPP2R5B, AZI2, RAP1A, KREMEN1, MYL6, PTPN3, GDF15, TMEM59L, FKBP14, HES6, PLCB3, EGF, PTPN2, TSSK3, PARD6B, SFRP1, H2BC11, PTPRB,
GDF1, ALKBH6, DCLK2, IGHV4-38-2, PARD6G, WNT16, CBL, UBE2S, CASK, MAP4K5, WNK3, DOK2, SGTB, GEM, CD81, LRGUK, VSIG8, EFNA5, DERL1, RGS16, CHKA, A1BG-AS1, FAM174C, PIK3CG, ARFRP1,
RAF1, SLC11A1, AGRN, SNX8, AXIN2, UBE2L6, ZNF622, SGTA, ARL9, PARD3B, CELSR1, EGFR, GDF6, DOK1, ERBB2, PPM1G, DOK6, SDK1, UBE2D2, ALG11, TPPP, ARL15, PAPLN, CTNNB1, PTPRK,
LRRC26, HGS, ARL17A, TNS3, CLIC2, CBLC, SLMAP, NRAS, ABI2, YWHAZ, FKBP1A, FKBP1B, ATAD2B, TEAD1, RAD51B, RAB2A, RASGRP1, TRIB3, PDLIM3, UBE2D4, PLCH1, IGLL5, CBLB, RRAS2, MAPK4,
SH3BP2, DOK5, PLCE1, TTLL7, RGS9, ALG1L2, NODAL, TNK2, RASL11B, PPTC7, PAK3, INPP5E, PPP1CB, PPM1N, MALT1, ARL3, GDF11, UBE2L3, ATXN2L, PPM1D, ITSN1, ILKAP, ZFYVE1, EFNA1, RHOD,
IL16, GNRH1, CFI, BPTF, DUSP8, PTPRG, BMP7, MAGI3, CYP4V2, DUSP7, UBE2G1, YWHAG, BMP8A, JSRP1, PPP2R5D, BUB1B-PAK6, USH1C, KDM6A, MAP3K6, PSD2, RHEBL1, RHOC, ALG1L1P, STK31, CRKL,
RABL2A, ODC1, PIM3, TGFB2, RESP18, PPP2R3B, DUSP4, IGHV3-11, IBSP, RPL10, MTOR, TSSK4, FRS3, RND3, FKBP1C, FHDC1, SHC3, GRID2IP, KRAS, CLIP4, SHC4, PTCHD4, CPLANE2, IRS4, IDUA,
APC, PPP3CA, SEC61B, SLC40A1, PTPN4, MAP2K1, ETV6, PTPN14, LEFTY2, DOK3, PPM1L, TNS1, PTPN20, LMTK3, PTPRQ, DNM3, NCOA2, KDM6B, ESPL1, GPATCH1, HELZ2, ARL4C, PPP6C, MST1R, RABL2B,
MAP2K2, BRIP1, SHANK2, TRIM23, PTPRE, ZFYVE19, NUMB, PTPRS, GPN2, STMN3, DNAJC13, ALG2, ADAT2, FMNL1, RAD51, DIRAS1, KIAA1614, KIF16B, SYNJ1, RAD51D, FKBP4, BIRC6, PTPRU, MRPL16, PIK3CA,
BRAF, RAP1B, ARL14, APBB1IP, YWHAH, SMCHD1, TMEM82, BMP4, PTPRR, MAPK15, PPM1A, RIT1, RASL10B, ERAS, MRAS, RHOJ, PYROXD2, LNX2, DNAL1, IRS2, RALA, SEL1L3, SYT14, MYOG, RAB11A,
ASAP2, ACKR3, TRAPPC11, VPS35, HSP90AB1, CERS1, EFNA2, GRB2, SGK3, WDR64, NHSL2, RIT2, RRAD, DIRAS2, DNAAF11, SEC31B, SSH3, INS, WASL, PI4KB, WAS, PPP4C, PAX7, RGS19, BMP8B,
ADGRG3, FOXO1, PTPRO, RHBDL3, PTPN18, CD4, RHOT2, RAB42, STAP2, UBE2R2, EFNA3, RGS3, MAN1A2, HMGN1, PXN, LPXN, DNAJC27, SLC11A2, PTPN5, NCK1, TP53RK, NHERF1, PTPRA, ARL4D, EGFLAM,
B4GALT5, GDF3, DAAM1, PLCB4, SAMD5, BMP15, KIFC1, PLCL2, SKP1, ABI3, CFL1, UBE2C, RASGRF2, DNAH17, IGHV3-43D, PIAS3, CFL2, UBE2E3, PPP2R5A, FRAT1, MSTN, ENO3, PAK1, CNKSR1, FYB1,
PPP5C, RASL12, UBE2W, PPP2R5C, PTPN13, AFAP1, TSSK6, PIDD1, MAP3K5, GMEB2, EEIG1, GYS2, MAPK14, RGS13, RHOT1, CCDC8, ZNF292, SAMSN1, KIF12, INPP5J, GNG11, CERS4, CTSE, ETNK2, AQR,
GTPBP10, RGS14, TRAF3, UBE2Z, ERLEC1, GGT7, RHOBTB1, PARD3, PDP1, PPEF2, ZNF568, YWHAE, PTPRN2, ZBTB46, GYS1, IGLON5, XKR6, AP1M2, ENO4, RPL36, RGS10, BMP5, ANKRD22, ARL6, NGF,
GDF10, PTPRH, PTX4, UBE2J1, PTPN12, SYNJ2, EBAG9, MIB2, RHOG, GDF7, PATJ, SH2D5, ETNK1, PKLR, PAK4, NTF4, RHOU, UBE2O, RAB25, PCMT1, PRKCE, PTPN11, RND2, PIK3R2, TGFB3,
BMP6, RAB14, TAB1, VGLL2, DVL1, ARL4A, IGHV3-15, TNK1, RGS2, FKBP10, SASH3, RASL11A, NIM1K, PPP1CC, GOPC, SIL1, MAGED2, OR6C1, DNAH8, CLIC6, MPDZ, ARL13B, SLC67A1, DMC1, HUNK,
FNIP2, UBE2U, UBE2N, IGDCC3, FKBP8, RHOA, HRAS, TSPYL5, MAPKAP1, DNAJC6, MAPK11, DSTN, UBE2A, BMP10, ESPN, RND1, SLC44A3, FKBP2, FRMPD2, DNAH5, RGS8, EVPL, PARD6A, BOP1, PPP5D1P,
TAF7, PTPRF, PTPN6, OCRL, RASGRP3, EFNB2, EFNA4, SAMD10, UBE2E1, CACNA1C, ARF6, ANKRD12, RALB, RGS21, PTPN9, RASGRF1, FAM107A, ARL5C, RHOBTB2, DCLK1, ARF5, FKBP6, PTPRJ, PTPRT, FMNL2,
RBBP8NL, KIFC2, SKAP1, TRIB1, PDZD2, MAPK6, LLGL2, RAC3, DOK4, BCL9, REM1, ALG1, BCAR1, LRIT3, RGS12, FMN2, GRAPL, MAP2K7, AGK, GRAP2, PTPRM

Kinase: SRMS (src-related kinase lacking C-terminal regulatory tyrosine and N-terminal myristylation sites)
